Organism: Drosophila melanogaster
Source: Gene Ontology annotations
Aspect: biological process
Evidence codes: IEA electronic annotation; IMP mutant phenotype

Genes annotated directly (1):
- Ctns (Cystinosin): involved in, IMP PMID:35175796; IEA

GO term: L-cystine transmembrane transport from lysosomal lumen to cytosol
The directed movement of L-cystine from the lysosomal lumen across the lysosomal membrane and into the cytosol.
Identifier: GO:1904919
Synonyms: transmembrane L-cystine transport from lysosomal lumen to cytosol
Parent terms: is a L-cystine transport; is a neutral amino acid transmembrane export from vacuole; is a transmembrane transport from lysosomal lumen to cytosol; is a L-alpha-amino acid transmembrane transport
